GO term: dendritic spine
Species: Drosophila melanogaster
Database: Gene Ontology annotations
Description: A small, membranous protrusion from a dendrite that forms a postsynaptic compartment, typically receiving input from a single presynapse. They function as partially isolated biochemical and an electrical compartments. Spine morphology is variable:they can be thin, stubby, mushroom, or branched, with a continuum of intermediate morphologies. They typically terminate in a bulb shape, linked to the dendritic shaft by a restriction. Spine remodeling is though to be involved in synaptic plasticity.
Identifier: GO:0043197
Synonyms: dendrite spine
Parent terms: is a neuron spine; is a postsynapse; part of dendrite
Child terms with annotated genes: dendritic spine membrane (1)
Aspect: cellular component
Evidence codes: IBA biological aspect of ancestor; IDA direct assay; IEA electronic annotation

Genes annotated directly (7):
- X11L (X11L): is active in, IBA
- Cortactin (cortactin): located in, IEA
- X11Lbeta (X11Lbeta): is active in, IBA
- Prosap (prosap): is active in, IBA
- RhoGAP1A (Rho GTPase activating protein at 1A): located in, IEA
- Cdep (Chondrocyte-derived ezrin-like domain containing protein): located in, IEA
- nAChRalpha7 (nicotinic Acetylcholine Receptor alpha7): located in, IDA PMID:19160442

Further genes annotated to more specific terms (1):
inaE
